Organism: Mus musculus
Source: Mouse Genome Informatics, Mammalian Phenotype annotations of single-gene genotypes

Genes whose perturbation gives this phenotype (1):
- Pax5 (paired box 5): Pax5<tm1Mbu>/Pax5<tm1Mbu> PMID:8001127

Further genes annotated to more specific terms (5):
- Igh (immunoglobulin heavy chain complex)
- Igh-J (immunoglobulin heavy chain, joining region)
- Rad50 (RAD50 double strand break repair protein)
- Rag1 (recombination activating 1)
- Syk (spleen tyrosine kinase)

Phenotype: abnormal late pro-B cell
any structural anomaly of the cells in the B lymphocyte lineage that undergo V-DJ rearrangement of the immunoglobulin heavy chain
Identifier: MP:0005020
Synonyms: late pro-B cell abnormalities; late pro-B-cell abnormalities
Parent terms: is a abnormal pro-B cell morphology
Child terms with annotated genes: increased late pro-B cell number (3); decreased late pro-B cell number (4)
